microRNA set: CBX5
Species: Homo sapiens
Database: miEAA, NPInter mature

microRNAs (34):
- hsa-miR-1271-5p
- hsa-miR-138-2-3p
- hsa-miR-143-3p
- hsa-miR-153-3p
- hsa-miR-15a-3p
- hsa-miR-15b-3p
- hsa-miR-16-1-3p
- hsa-miR-195-3p
- hsa-miR-212-3p
- hsa-miR-214-3p
- hsa-miR-24-2-5p
- hsa-miR-29a-3p
- hsa-miR-29b-2-5p
- hsa-miR-29c-3p
- hsa-miR-3184-5p
- hsa-miR-339-5p
- hsa-miR-342-3p
- hsa-miR-370-3p
- hsa-miR-423-3p
- hsa-miR-424-3p
- hsa-miR-4458
- hsa-miR-448
- hsa-miR-4500
- hsa-miR-4770
- hsa-miR-495-3p
- hsa-miR-497-3p
- hsa-miR-503-5p
- hsa-miR-505-3p
- hsa-miR-5688
- hsa-miR-6088
- hsa-miR-670-3p
- hsa-miR-6838-5p
- hsa-miR-96-3p
- hsa-miR-98-5p
